Organism: Mus musculus
Source: MSigDB 2026.2.Mm, Mammalian Phenotype Ontology

Members (21):
Ticam1, Nlrp3, Unc93b1, Siglech, Cebpb, Peli1, Trpm2, Apba3, Il12a, Flt3, Znfx1, Irf5, AW112010, Il6, 1700016L21Rik, Il22, Npy1r, Ifit2, Klra17, Myd88, Ifngr1

Gene list: MP_DECREASED_CIRCULATING_INTERLEUKIN_12_LEVEL
reduction in the amount in the blood of a heterodimeric cytokine that plays a role in innate and adaptive immune responses; it is produced by dendritic cells, macrophages and a variety of other immune cells and plays a role in the stimulation of interferon-gamma production by T-cells and natural killer cells
Exact source: MP:0008618
